Organism: Xenopus laevis
Source: Gene Ontology annotations
Aspect: molecular function
Evidence codes: IEA electronic annotation

Genes annotated directly: enables, IEA (9):
prdx1.L, prdx1.S, prdx2.L, prdx3.L, prdx3.S, prdx4.L, prdx4.S, prdx5.L, prdx5.S

GO term: thioredoxin-dependent peroxiredoxin activity
Catalysis of the reaction: [thioredoxin]-dithiol + a hydroperoxide = [thioredoxin]-disulfide + an alcohol + H2O.
Identifier: GO:0140824
Parent terms: is a peroxiredoxin activity
Child terms with annotated genes: thioredoxin peroxidase activity (2)
